Organism: Caenorhabditis elegans
Source: WormEnrichr library GO Biological Process GeneRIF Predicted zscore
Set type: genes predicted for the term from their co-expression with genes already linked to it

Genes (200):
abts-3, acy-2, aex-3, amt-3, arcp-1, B0198.3, bug-1, C03H5.6, C26D10.6, C29H12.6, cab-1, cah-6, cal-4, camt-1, ccb-1, cdka-1, cest-19, cfi-1, cha-1, che-12, ckr-2, cla-1, clh-2, clip-1, cmk-1,
cpna-5, daf-37, daf-5, dgk-1, dgk-3, dgk-5, DH11.5, dmsr-1, dmsr-8, dop-2, dop-5, dyn-1, eat-4, egl-10, egl-19, egl-2, egl-21, egl-8, exp-2, F10E7.9, F19C6.3, F21D12.3, F28E10.1, F32B5.7, F54G2.1,
flp-1, fmil-1, frm-3, frm-8, gar-1, gar-2, gbb-1, gbb-2, gfrl-1, glb-24, glb-25, glc-3, glr-5, gpa-7, gpcp-1, grk-2, H10E21.5, H11E01.3, hda-4, hif-1, ida-1, ilcr-1, inx-1, jip-1, jnk-1,
jph-1, K05F1.6, kcc-2, kcnl-1, kin-1, kin-2, klp-4, kvs-3, lad-2, lev-10, lfi-1, lgc-39, lgc-56, lge-1, lim-9, lin-14, lin-59, madd-4, marc-5, max-1, mec-1, mfsd-6, mgl-2, mgl-3, mig-39,
mpz-1, nca-2, ncx-4, nep-11, nep-21, nep-26, nhr-1, nlr-1, npr-2, npr-3, nrsn-1, nrx-1, nssp-70, olrn-1, pde-1, pde-3, pde-4, pdfr-1, pghm-1, pitp-1, pkc-1, plc-1, pll-1, plx-2, prhg-1,
ptl-1, ptp-1, ptp-3, qui-1, rab-3, rbf-1, rgs-6, rhgf-1, rimb-1, rpm-1, rpy-1, sad-1, seb-3, shl-1, sipa-1, slo-1, slo-2, sma-9, snt-4, sol-1, srsy-2, sul-2, syd-1, syg-1, T04C9.1,
T12A7.2, T28D6.4, T28D6.5, tag-180, tax-6, tba-5, tbc-16, tbc-8, tom-1, tpa-1, trk-1, trp-2, twk-2, twk-39, tyra-3, ubc-17, unc-1, unc-10, unc-103, unc-104, unc-13, unc-14, unc-16, unc-18, unc-2,
unc-25, unc-31, unc-36, unc-41, unc-44, unc-53, unc-58, unc-64, unc-7, unc-70, unc-73, unc-77, unc-79, unc-80, unc-9, VM106R.1, W05H12.1, Y43F8C.3, Y54G2A.26, Y64G10A.7, Y73F8A.5, ZC581.9, zfh-2, ZK265.7, ZK287.1

Set: synaptic vesicle transport (GO:0048489)
